Organism: Sus scrofa
Source: Gene Ontology annotations
Aspect: molecular function
Evidence codes: IEA electronic annotation

Genes annotated directly (1):
- SLC17A5 (solute carrier family 17 member 5): enables, IEA

GO term: D-glucuronate transmembrane transporter activity
Enables the transfer of D-glucuronate, the D-enantiomer of glucuronate, from one side of a membrane to the other.
Identifier: GO:0042880
Parent terms: is a glucuronate transmembrane transporter activity
